ventrolateral part of alar p1
Mus musculus (genes given as human orthologs), Harmonizome dataset Allen Brain Atlas Adult Mouse Brain Tissue Gene Expression Profiles

Set type: tissue
Association: gene-tissue associations by differential expression of gene across tissues
Measurement: gene expression by in situ hybridization

High expression (121):
IRF6, OR52I2, GMNC, DNAH8, CAVIN4, MBOAT1, RNASEH2B, ANG, POC1B, TAAR5, GBP6, PHEX, KNTC1, BTBD16, PPIE, ZNF580, DDX4, CLDND2, APOC4, AIRIM, OTOP3, RWDD3, SPIN4, OR2B11, POLE,
ZBTB6, ARHGAP19, GNRHR, NTN3, FBXL17, DMRT1, IKZF4, TMPRSS12, MICOS10, RLN3, MEX3C, HSF2BP, UCN, KRT32, INVS, TMEM45B, PRMT7, HCRTR2, LRRC24, SHD, CLSTN3, CAMSAP1, THADA, DUSP12, CCDC78,
TICAM1, LBR, PNLIPRP1, BRI3BP, ZNF502, ADGRV1, SLFNL1, RHBDL2, RIBC1, USH2A, GRP, AWAT2, MRGPRF, RIPK1, TH, STX5, ACTRT3, H2AJ, DNAJC13, CLPTM1L, TRIM8, KLRB1, RECQL, ST3GAL6, ELF2,
NID1, TUFM, NEURL3, UGT2A2, GDPD1, SMCO1, SLC46A3, FAM89A, NRIP2, GRIN2D, PTP4A2, SNTG2, NPAS1, GPR141, INSC, CAPRIN2, CREBZF, IL1B, NELL1, HSD17B6, OPALIN, PABPC4L, TTPA, PBK, METTL15,
ZNF692, PTPN11, ANKRD44, WDR38, LRRCC1, ZNF334, CFAP141, CFAP20DC, BPIFB3, TGFBR1, TRPA1, TRPM1, TEDDM1, TKTL2, UNC45B, CSTF2, TRNT1, RUNDC3B, RNASE10, ARRDC3, AGXT2

Low expression (170):
OR5J2, ASTE1, OR1L6, CELA2A, ORC5, CEP152, QRICH2, SH3BGRL, ACER1, PDE6H, NEUROG2, MMP23B, ALPK2, FEZF1, TIGD4, JAM2, ESR2, ZNF362, DHRS9, RGSL1, LRIT1, C1orf74, DTL, TMEM107, PCDHGA2,
AGBL1, CCDC42, PGGT1B, CCDC80, GGPS1, DHX40, UBA7, OAS2, ADAMTS15, SDCBP2, ENGASE, NEK6, POLR2G, FBXO48, RPL3L, KIF11, SCN9A, HBP1, RRM2, LY6D, KLF11, ACOT9, SOX6, MYORG, ACADM,
HIVEP3, ZNF518A, CRYGB, TBC1D25, PCDH8, KCTD21, FANK1, GLG1, AADACL4, ADAMTS6, ARMH1, OR4D6, GRIK4, HOXD4, CA1, ALKBH4, MIOX, PHF21B, UBE2D2, COMMD2, UBE2E1, BOLA1, SLC10A2, DDX3Y, CEBPE,
SARDH, FARP1, ZNF277, HTRA4, PRLHR, BCL2A1, APEX2, GATA6, METTL21C, CSTF2T, SPMIP8, PLA2G2D, ZDHHC18, CTDSPL, TRIM38, GHRH, EPPIN, ASB2, CCDC39, UMODL1, CNEP1R1, SLC35D1, OTOR, SLC44A5, HEATR3,
ROCK1, SP7, MYO1E, DHX29, GLYCTK, METTL23, SERPINB2, RNF7, PTGER3, TPM3, SNTA1, CHAC2, SEH1L, IL6, PEX11G, PRKCA, SLC30A4, C1orf146, DUSP23, KPNA7, CCT6B, CIMAP1C, SDR42E1, SDF2L1, FREM1,
CXorf65, SATB2, KIF17, FDXR, MTMR1, NEURL1B, PLA2G2F, CCDC27, LY96, TNFRSF11B, ANGEL1, PBX1, CASP8, FOSL2, NUF2, PRRG1, CHMP2B, LHX6, RABGAP1L, TLE4, PLA2G4F, MARCHF9, ZFP37, ADORA2A, LRRK2,
TOR1A, VSIG10, CEP57L1, LIMS1, NOTUM, MGAM, KCNK4, FOXS1, IFI44L, TTC9B, HMGCL, LIMD1, ZDHHC4, CPNE2, MATCAP1, ALPG, MALSU1, CPSF4L, CFTR, TOMM40
